Organism: Mus musculus
Source: Gene Ontology annotations
Aspect: cellular component
Evidence codes: IDA direct assay; IEA electronic annotation; ISO sequence orthology

Genes annotated directly (6):
- Eprs1 (glutamyl-prolyl-tRNA synthetase 1): part of, IDA PMID:23071094; IEA; ISO
- Gapdh (glyceraldehyde-3-phosphate dehydrogenase): part of, IDA PMID:23071094; ISO
- Gapdhrt (glyceraldehyde-3-phosphate dehydrogenase, retrotransposed): part of, ISO
- Gapdhrt2 (glyceraldehyde-3-phosphate dehydrogenase, retrotransposed 2): part of, ISO
- Rpl13a (ribosomal protein L13A): part of, IDA PMID:23071094; IEA; ISO
- Syncrip (synaptotagmin binding, cytoplasmic RNA interacting protein): part of, ISO

GO term: GAIT complex
A protein complex which mediates interferon-gamma-induced transcript-selective translation inhibition in inflammation processes. The complex binds to stem loop-containing GAIT elements in the 3'-UTR of diverse inflammatory mRNAs and suppresses their translation by blocking the recruitment of the 43S ribosomal complex to m7G cap-bound eIF4G. In humans it includes RPL13A, EPRS, SYNCRIP and GAPDH; mouse complexes lack SYNCRIP.
Identifier: GO:0097452
Synonyms: gamma interferon-activated inhibitor of translation complex; IFN-gamma-activated inhibitor of translation complex
Parent terms: is a protein-containing complex
